Platelet degranulation
Homo sapiens, miEAA, miRPathDB Reactome mature

microRNAs (9):
hsa-miR-1-3p hsa-miR-200a-3p hsa-miR-203a-5p hsa-miR-29a-3p hsa-miR-29b-3p hsa-miR-320b hsa-miR-378a-3p hsa-miR-4662a-3p hsa-miR-7978
